Organism: Homo sapiens
Source: miEAA, miRTarBase mature

microRNAs (2):
hsa-miR-103a-3p, hsa-miR-16-5p

microRNA set: CFAP45
